Organism: Homo sapiens
Source: ChEA3 tissue library, retina
Content: genes co-expressed with the factor in samples of this tissue

Co-expressed genes (300):
EP300, RAB5B, BRD4, OCRL, CSNK2A1, NRDC, OSBP, ZCCHC14, STAU1, CREBBP, MIEF1, PROSER1, SCAF4, RALGAPB, BCORL1, ATXN1L, HUWE1, KDM6B, RUBCN, CCDC117, LARP1, PSMD11, RIMOC1, CEBPG, MAP3K9,
ATXN2L, GATAD2B, SEMA4D, YBX2, MAP1LC3B, WNK1, ELAVL1, AP2B1, KCTD13, IGF2BP2, RPRD1B, TAF4, BAZ2A, AC255361.1, WIPF2, ADM2, NCOA6, MT-CYB, POLR2A, EIF1, SPPL3, FOXJ2, LITAF, TNRC6A, PHF8,
ZNF473, XPO7, MT-ND1, STX16, CNOT1, CLCN5, MED1, MAST3, RNF114, CMIP, PCBP2, STK40, RNF10, ATF3, FAM117A, PRPF8, TAB3, ZNF213, SPATA2, ANKRD40, SF3A1, GNAS, SNAP29, MORC2, ZBED4,
TRPS1, SLC7A1, FGF21, STK4, RAPGEF1, ZDHHC3, DERL3, SPMAP2, ARRB2, IL5, PIK3CB, RPRD2, PSG2, UBE2O, PKNOX1, SMG7, MAJIN, KCNS1, BARX1, C1QL4, PRR14L, SREBF2, DUX4L18, GPATCH8, CHAC1,
SEC16A, AC079781.5, CRTC2, CSNK2B, SAMD4B, TFCP2, PTP4A2, EIF1B, PIP4K2C, PATL1, SAP130, DUX4L19, KANSL1, NIPA1, MAMLD1, SLC36A1, KLHDC7B, PHF12, EIF5, USP7, HCN4, NFATC1, UBQLN4, HCFC1, TANC2,
MRAS, TTI1, VAPB, KMT2B, ETF1, CASK, KRTAP5-1, SERTAD2, ZBTB21, YIPF6, BRD2, MBD6, MAST2, ARHGEF2, PRDM2, RP11-244K5.6, ELMO2, PHOSPHO1, NOP9, HECA, SIK3, ADNP, MAPRE1, GARS1, FAM209A,
FOXJ3, EPS15L1, ZNF592, SYVN1, ZNF317, TAF3, OGFOD1, RNF149, TMEM131, SIRPA, CCNK, ARID1A, TERF2, NUP214, DOLPP1, CEBPA, FOXO4, ZNF280B, RP3-336K20__B.2, ZFP91, KCNK13, CIZ1, TRIP4, MED14, DUX4L16,
MT-ATP6, TP53INP2, RRAGC, ZNF275, DCAF7, PDE4A, SHTN1, MT-CO2, UBB, CABLES2, ERC1, APPBP2, ZNF468, GABRQ, ITCH, POM121C, ARFGEF3, PIK3C2A, ZNF845, NFATC2, CTH, DERL1, ERO1B, ZNF280C, SESN2,
FAM53C, ASNS, UBA1, JOSD1, MCOLN1, GID4, BRPF3, LOC102724560, GNA13, NFKBIB, ATF7, HIVEP3, PDXDC1, ERVK3-1, SSH2, MTMR8, ZNF778, TBXT, CNOT4, PITPNB, ARID3A, MNT, MT-ND5, MT-ND2, OVOL2,
UBQLN2, GRB2, SRRD, OCLN, LSM12, IFRD1, PHF21A, SEL1L, CASC3, YWHAE, SF1, MDC1, TGIF2, TULP2, EPN2, GRIPAP1, SRRM1, KHSRP, KDM4A, MED12, ACLY, AP1G1, PRR14, GATAD2A, UBQLN1,
C19orf18, SRXN1, ZNF547, HMGXB4, SRRM2, ABHD3, PSME3, TUBGCP4, CBL, RBP7, RHOXF1P1, RNF185, CNOT3, ZNF878, DEPDC5, SRCAP, GPS2, ZNF616, SLX4, CTNNBL1, TESK1, DRD5P1, MVD, SPEN, GPR107,
MAFA, RP11-216F5.1, DUX4L17, JADE3, RAB3D, YTHDF1, CDK5RAP2, RALGAPA2, YTHDF2, FAF2, DUSP8, SRRM5, OSBPL2, LRRC37BP1, DIAPH1, LASP1, ZNF320, IRGQ, DNAJA1, CDK12, VPS26C, VN1R11P, TBC1D25, SAMD4A, MCAM

Transcription factor: PLAGL2 (PLAG1 like zinc finger 2)
